# Good syndrome

Organism: Homo sapiens
Source: Enrichr library Rare Diseases AutoRIF Gene Lists
Set type: genes associated with a disease
Resource: https://amp.pharm.mssm.edu/geneshot/

Genes (115):
ABO ABR ACE ACR ADAMTS13 ADM AFP AGA AIP AMH ANG APC APOB ARC BAD BCR BRAF BRCA1 C2 C3 C5 C6 C7 CAD CALCA
CAPS CAPS2 CASP3 CAST CBS CD34 CD4 CD46 CFI CGA CHIA CIC COIL CRP CYP19A1 CYP2C19 CYP3A4 DAP DBP EFS EGFR FAP FAS FES FEV
FMR1 GALE GAN GP5 GPI HBA1 HLA-B HP ICAM1 IDE IGF1 IL10 IL6 INS ITCH KIT KRAS KY LARS1 LBP MAL MARCO MECP2 MEN1 MLH1
MPO MSC MSH2 MSN MTOR NAPB NES NLRP3 NMS NODAL NPS PAH PALM PIP PML PMS2 POLE POMC PRKN PTS REN RHO SARS1 SCD SCN1A
SCT SDHB SHBG SMS SRI STAR TG TLE5 TNF TP53 TTPA VHL VIP VWF WT1
